Gene set: G-protein coupled amine receptor activity (GO:0008227)
Species: Caenorhabditis elegans
Database: WormEnrichr library GO Molecular Function 2018
Set type: genes annotated to a Gene Ontology molecular function

Genes (22):
dop-6 ser-5 octr-1 ser-1 ser-4 dop-1 mod-1 dop-2 dop-5 ser-6 dop-4 gar-1 gar-2 tyra-3 goa-1 ser-7 tyra-2 gar-3 dop-3 ser-3 ser-2 C24A8.6
